# PMC9871434-10120 2022 1360 MOESM3 ESM.xlsx-DEA Li 2015 PMID 25928635-UP In GC N 20

Organism: Homo sapiens
Source: Enrichr library Rummagene signatures
Set type: gene sets mined from supplementary tables of open-access papers
Resource: https://rummagene.com/

Labelled up (20):
ATP4A, ATP4B, CCKBR, CHGA, CHIA, CXCL17, FBP2, GKN2, KCNE2, KCNJ16, LIPF, MUC6, PGA3, PGA4, PGA5, PGC, PSAPL1, PSCA, SST, TMEM184A

Study: PMC9871434, PMID:25928635
